# sperm flagellum assembly

Organism: Mus musculus
Source: Gene Ontology annotations
Aspect: biological process
Evidence codes: IBA biological aspect of ancestor; IEA electronic annotation; IMP mutant phenotype; ISO sequence orthology; ISS sequence or structural similarity

The assembly and organization of the sperm flagellum, the microtubule-based axoneme and associated structures that are part of a sperm flagellum (or cilium).

Genes annotated directly (32):
- Yif1b (Yip1 interacting factor homolog B (S. cerevisiae)): involved in, IMP PMID:33103737
- Iqcn (IQ motif containing N): acts upstream of or within, IMP PMID:37140151
- Ccdc38 (coiled-coil domain containing 38): involved in, IMP PMID:37709195
- Cfap57 (cilia and flagella associated protein 57): acts upstream of or within, IMP PMID:36752199
- Pdcl2 (phosducin-like 2): acts upstream of or within, IMP (occurs in male germ cell; occurs in testis) PMID:36278277
- Drc1 (dynein regulatory complex subunit 1): acts upstream of or within, IMP PMID:34169321
- Ccdc181 (coiled-coil domain containing 181): involved in, IMP PMID:39019207
- Cabcoco1 (ciliary associated calcium binding coiled-coil 1): acts upstream of or within, IMP PMID:37601242
- Ift81 (intraflagellar transport 81): involved in, IMP PMID:32233951
- Poc1b (POC1 centriolar protein B): acts upstream of or within, IMP PMID:30298696; IMP PMID:37070736
- Pfn4 (profilin family, member 4): involved in, IMP PMID:35950913
- Dzip1 (DAZ interacting protein 1): involved in, ISS; IEA; ISO
- Ccdc159 (coiled-coil domain containing 159): acts upstream of or within, IMP PMID:38236177
- Dnhd1 (dynein heavy chain domain 1): involved in, IMP PMID:34932939; IBA; IEA; ISO
- Cfap54 (cilia and flagella associated protein 54): involved in, IEA; ISO
- Cep128 (centrosomal protein 128): acts upstream of or within, IMP PMID:35296684
- Lrrc46 (leucine rich repeat containing 46): acts upstream of or within, IMP PMID:35955660 | involved in, IMP PMID:35955660
- Nsun7 (NOL1/NOP2/Sun domain family, member 7): involved in, IMP PMID:41381527
- Cep70 (centrosomal protein 70): acts upstream of or within, IMP PMID:33980814
- Bbs4 (Bardet-Biedl syndrome 4): acts upstream of or within, IMP PMID:33426789
- Cfap53 (cilia and flagella associated protein 53): involved in, IMP PMID:34124066
- Ccdc146 (coiled-coil domain containing 146): acts upstream of or within, IMP PMID:38038747; IMP PMID:39245651 | involved in, IMP PMID:38038747
- Cfap70 (cilia and flagella associated protein 70): acts upstream of or within, IMP PMID:37352829 | involved in, IMP PMID:37458246
- Cfap206 (cilia and flagella associated protein 206): acts upstream of or within, IMP PMID:34255152
- Cfap58 (cilia and flagella associated protein 58): involved in, IMP PMID:31904090
- Cep78 (centrosomal protein 78): acts upstream of or within, IMP PMID:39747485
- Cfap61 (cilia and flagella associated protein 61): acts upstream of or within, IMP PMID:35387802; IMP (occurs in spermatid) PMID:36659204 | involved in, IBA; ISO
- Ccdc183 (coiled-coil domain containing 183): acts upstream of or within, IMP PMID:37882665
- Mycbpap (MYCBP associated protein): involved in, IMP PMID:39092789; IMP PMID:39704931
- Rsph6a (radial spoke head 6 homolog A (Chlamydomonas)): involved in, IMP PMID:30185526
- Dnali1 (dynein, axonemal, light intermediate polypeptide 1): involved in, IMP PMID:36792588; IEA; ISO
- Cfap119 (cilia and flagella associated protein 119): acts upstream of or within, IMP PMID:37601242

Genes annotated directly: involved in, IBA (5):
Dnah12, Dnah3, Dnah7a, Dnah7b, Dnah7c

Further genes annotated to more specific terms (37):
- Iqcg (IQ motif containing G)
- Bbs2 (Bardet-Biedl syndrome 2)
- Pla2g3 (phospholipase A2, group III)
- Vdac3 (voltage-dependent anion channel 3)
- Spag6l (sperm associated antigen 6-like)
- Bbof1 (basal body orientation factor 1)
- Tbc1d21 (TBC1 domain family, member 21)
- Cfap157 (cilia and flagella associated protein 157)
- Armc2 (armadillo repeat containing 2)
- Cfap47 (cilia and flagella associated protein 47)
- Ttll1 (tubulin tyrosine ligase-like 1)
- Cfap65 (cilia and flagella associated protein 65)
- Cfap20 (cilia and flagella associated protein 20)
- Cfap69 (cilia and flagella associated protein 69)
- Ube2b (ubiquitin-conjugating enzyme E2B)
- Cfap97d1 (CFAP97 domain containing 1)
- Ccdc188 (coiled-coil domain containing 188)
- Spag16 (sperm associated antigen 16)
- Ttc12 (tetratricopeptide repeat domain 12)
- Cfap44 (cilia and flagella associated protein 44)
- Ift88 (intraflagellar transport 88)
- Tpgs1 (tubulin polyglutamylase complex subunit 1)
- Fsip2 (fibrous sheath-interacting protein 2)
- Cep131 (centrosomal protein 131)
- Klc3 (kinesin light chain 3)
- Neurl1a (neuralized E3 ubiquitin protein ligase 1A)
- Cfap43 (cilia and flagella associated protein 43)
- Armc12 (armadillo repeat containing 12)
- Dnah1 (dynein, axonemal, heavy chain 1)
- Drc7 (dynein regulatory complex subunit 7)
- Gk2 (glycerol kinase 2)
- Ttll5 (tubulin tyrosine ligase-like family, member 5)
- Misfa (mitochondrial sheath formation associated)
- Spef2 (sperm flagellar 2)
- Zmynd12 (zinc finger, MYND domain containing 12)
- Meig1 (meiosis expressed gene 1)
- Mns1 (meiosis-specific nuclear structural protein 1)

Identifier: GO:0120316
Parent terms: is a developmental process involved in reproduction; is a motile cilium assembly; part of spermatid development; part of flagellated sperm motility
Child terms with annotated genes: sperm axoneme assembly (37); sperm mitochondrial sheath assembly (10)
